# inositol monophosphate 1-phosphatase activity

Organism: Caenorhabditis elegans
Source: Gene Ontology annotations
Aspect: molecular function
Evidence codes: IBA biological aspect of ancestor; ISS sequence or structural similarity

Catalysis of the reaction: 1D-myo-inositol 1-phosphate + H2O = myo-inositol + phosphate.

Genes annotated directly (1):
- ttx-7 (Inositol monophosphatase ttx-7): enables, IBA; ISS PMID:17158747

Identifier: GO:0008934
Parent terms: is a inositol monophosphate phosphatase activity
